Transcription factor: GZF1 (GDNF inducible zinc finger protein 1)
Species: Homo sapiens
Database: ChEA3 tissue library, lymphatic
Content: genes co-expressed with the factor in samples of this tissue

Co-expressed genes (300):
FERP1, CALM2P2, MAP2K4, SLC2A14, HSP90AA4P, AC006946.12, PANX1, RP11-77K12.1, RP11-56B16.1, RPL12P11, ACP4, TRIML2, GGNBP1, RP11-737O24.3, RP5-837I24.1, RFTN2, RP11-350J20.9, RP5-979D14.1, RP13-228J13.8, CHUK, SH3GL1P2, AP000295.9, TSPAN19, ATP5MC2P4, TAS2R13,
UBAP1, LGI1, BMS1P9, HNRNPKP4, RP11-356C4.6, ARL13B, UBQLN4P1, RP11-302B13.5, ST20-MTHFS, BMS1P11, RP11-1134I14.4, RP11-775J23.2, MAGEB10, HS6ST1P1, AC004386.4, IGLC5, C11orf42, CDC20B, RP11-355K23B.1, HNRNPCP3, RP11-486O13.3, KRT18P36, UBE2V1P2, FEM1C, SLC16A6P1,
PSMD7P1, RP11-460N20.7, S100A11P1, POM121L8P, KRT18P47, AL049794.1, SLC34A3, ICE2P2, USP12PY, CTD-2555K7.3, BEND3P2, MTND4P22, OLIG1, RP1-13D10.3, RP11-543P15.1, RP11-172F4.2, RPS4XP13, ANKMY2, PROB1, RP11-753B7.2, SNHG28, TAF1A, RP11-446E9.1, FAM227B, AC115617.2,
SIRPAP1, CTD-2207O23.10, CTD-2021A8.3, CDKL4, ABHD17AP4, PROK1, CMTM5, GP5, RP11-153M7.3, TADA2A, CTD-3035D6.1, CRISP3, CLEC4F, AC068044.1, SUCLG2P2, CD300LB, BTNL8, ADGRE3, OBSCN-AS1, ZNF483, FUT1, RP4-701O16.5, RP11-673D15.8, B3GNT8, SP3P,
CTD-3148I10.9, PPP1R42, ODAPH, PITPNB, PCDHGB8P, LIMS4, SLC6A17, AC083899.1, TOR1B, RBSN, CTD-2014B16.2, HOATZ, CLCN3P1, RNF214, AC006014.7, APAF1, RP11-613M10.8, TMEM185B, RP11-386M24.4, DACH2, EGLN1P1, TUBE1, HCN1, NCR3LG1, C8orf34,
TAS2R43, ATG14, ZNF724, C19orf73, AC136289.1, SAMD5, ACSM6, RAD51L3-RFFL, HTR7P1, AC004951.5, TERB2, RP1L1, ENPP7P11, KCNH5, VPS26C, BANF1P3, PLEKHA8, NANOGNB, BLOC1S3, AC112497.1, PPARGC1B, FANCD2OS, SEC14L4, LIN54, CDH18,
TMEM121, ITLN1, UNGP1, SETD9, ZNF565, RP11-34P1.1, NELFCD, TTC33, MYOZ3, PCDHB15, SLC30A9, GLIPR1L2, CSRNP2, LRRTM2, RGPD4, G3BP2, SLC36A3, AC111200.2, DAND5, GCLC, CTB-134H23.3, HOOK3, LZIC, RBM18, RP11-169L17.3,
C2orf76, LACTB, SC22CB-1E7.1, ZNF597, RRM2B, RPS6KC1, PTGES3L, AP4S1, NUP98, ZNF587B, PM20D1, TOPORS, TMCC3, MYH3, SPSB2, GFM1, DRC3, RP11-231C18.3, AL358113.1, CLEC4D, ZSCAN2, NTAN1, CCNT1, MAK16, NDST4,
AC004980.10, ZNF487, WDFY1, NHLRC4, LETM2, RP11-210K20.6, TMEM17, NLE1, HPS5, MAPK13, ASPA, HECTD1, MIR1915HG, AHCYL2, FBXL14, SMIM13, KLHL35, RP11-390M11.1, P2RY2, FBXO30, GAPDHP68, ZNF436, NUTM2E, ASPHD2, DLG2,
PHF13, C2orf15, NKX3-2, AC105339.1, GTF2H2B, SLED1, TMEM87B, ZBTB10, SHOC2, CCDC134, BEST1, TIMM29, RP11-51L5.5, KRTCAP3, PPT2-EGFL8, KCNJ11, DLK2, CEP104, OLA1P2, AGBL1, RP11-820K3.3, PIK3CA, RPS6KB1, BAG5, VENTXP4,
CDS2, COQ2, NEK7, UNC5A, RIOK3, RP11-15G8.1, KLHL7, CNEP1R1, APPL2, AP4M1, PSME4, TREH, ZBTB33, COX18, C10orf105, KPNA1, CCDC34, ZNF575, CTD-3006G17.2, CHRNB4, SPRYD7, OTUD6A, CDK17, ZNF48, SCN2B,
KLHL20, NDUFAF5, SKIC3, ZNF473, FAM135A, CREBRF, DHX36, SNX16, TSR1, RPL21P122, AC083899.3, MAK, TMEM41B, RPS10P3, IPO7P1, SAMD8, ANGEL2, CFAP119, SEPTIN14, GPR35, GPR107, ZNF367, POLR3C, KLHL15, FAM89A
